Organism: Homo sapiens
Source: Harmonizome dataset GWASdb SNP-Phenotype Associations
Set type: phenotype
Association: gene-phenotype associations by manual GWAS curation
Measurement: genetic association by data aggregation from genome-wide association and other genetic association studies

Genes (16):
- GAS7 (growth arrest specific 7)
- TMCO1 (transmembrane and coiled-coil domains 1)
- FAT3 (FAT atypical cadherin 3)
- PKHD1 (PKHD1 ciliary IPT domain containing fibrocystin/polyductin)
- SLC30A8 (solute carrier family 30 member 8)
- PDE7B (phosphodiesterase 7B)
- LRRC4C (leucine rich repeat containing 4C)
- CSF1R (colony stimulating factor 1 receptor)
- BMPR1A (bone morphogenetic protein receptor type 1A)
- RBFOX1 (RNA binding fox-1 homolog 1)
- FOXP1 (forkhead box P1)
- LOC100147773
- SATB1 (SATB homeobox 1)
- AFAP1 (actin filament associated protein 1)
- CRMP1 (collapsin response mediator protein 1)
- ATP8B5P (ATPase phospholipid transporting 8B5, pseudogene)

Set: congenital glaucoma
Link: http://jjwanglab.org/gwasdb/gwasdb2/gwasdb2/go_trait/HP:0001087
